Compound: CHLOROTHIAZIDE SODIUM
Species: Homo sapiens
Database: DSigDB
Evidence: approved drug, PubChem bioassay activity

Targets (1):
- SLC12A3 (solute carrier family 12 member 3)
